KIF4B (Homo sapiens): relations recorded in curated interaction databases

KIF4B interacts with BTF3 (BioGRID) [PMID 33644029]; CALU (BioGRID) [PMID 34079125]; CBL (BioGRID) [PMID 36470425]; CCNF (BioGRID) [PMID 33729478]; H2BC9 (IntAct/BioGRID) [PMID 30021884]; HDAC2 (IntAct/BioGRID) [PMID 30021884]; KIF4A (BioGRID) [PMID 33961781]; PRC1 (BioGRID) [PMID 31586073]; SMC2 (IntAct/BioGRID) [PMID 30021884]; TARDBP (BioGRID) [PMID 26344197]; TRIM67 (BioGRID) [PMID 36215168].